Organism: Homo sapiens
Source: miEAA, MNDR precursor

microRNAs (11):
- hsa-mir-10b
- hsa-mir-125b-1
- hsa-mir-139
- hsa-mir-181b-1
- hsa-mir-197
- hsa-mir-20a
- hsa-mir-22
- hsa-mir-23a
- hsa-mir-30a
- hsa-mir-382
- hsa-mir-483

microRNA set: Cardiomyopathy idiopathic dilated
